Organism: Mus musculus
Source: Alliance of Genome Resources disease annotations
Evidence codes: IEA electronic annotation

Associated genes (1):
- Tbx21 (T-box 21): implicated via orthology, IEA based on TBX21 (Hsa)

Disease: immunodeficiency 88
A primary immunodeficiency disease that is characterized by the development of disseminated mycobacterial disease following vaccination with BCG and that has material basis in homozygous mutation in the TBX21 gene on chromosome 17q21.
Identifier: DOID:0061058
Synonyms: IMD88; immunodeficiency 88, mycobacteriosis, autosomal recessive
Parent terms: is a autosomal recessive disease; is a primary immunodeficiency disease; is a Mycobacterium Infections
